Organism: Homo sapiens
Source: KEA3, STRING library
Content: functional partners from STRING

Associated proteins (1937):
A1BG-AS1, AAAS, AARS1, ABCB1, ABCG2, ABL1, ACOT7, ACTA1, ACTA2, ACTB, ACTC1, ACTG1, ACTG2, ACTL6A, ACTL6B, ACTL8, ACTR10, ACTR3B, ACTR3C, ADAM17, ADCY10, ADRA2C, ADRB2, AEN, AFG1L,
AFG2A, AFP, AGTR1, AGTR2, AHCTF1, AHCY, AJUBA, AK2, AKAP8, AKAP8L, AKAP9, AKT1, AKT2, AKT3, AKTIP, ALB, ALK, ALYREF, AMN1, ANAPC1, ANAPC10, ANAPC11, ANAPC15, ANAPC16, ANAPC2,
ANAPC4, ANAPC5, ANAPC7, ANK1, ANK2, ANK3, ANKAR, ANKDD1A, ANKDD1B, ANKEF1, ANKLE1, ANKRD17, ANKRD30A, ANKRD44, ANKRD53, ANKRD60, ANKRD61, ANKRD65, ANKZF1, ANLN, ANP32E, ANXA5, APAF1, APC, APEX1,
APOBEC3B, APPL1, AR, ARHGAP1, ARHGAP11A, ARHGAP11B, ARHGAP12, ARHGAP15, ARHGAP19, ARHGAP27, ARHGAP32, ARHGAP36, ARHGAP6, ARHGAP9, ARHGEF2, ARHGEF39, ARID1A, ARPC1A, ARPC1B, ARPP19, ARRB2, ASB7, ASCL2, ASF1A, ASF1B,
ASH1L, ASPM, ATAD2, ATAD5, ATM, ATP5PB, ATP8B1, ATR, ATRIP, ATRX, ATXN2, AUNIP, AUP1, AURKA, AURKC, AVEN, AXIN1, B9D2, BANF1, BARD1, BAZ1A, BAZ1B, BCAS2, BCL2A1, BCL2L1,
BCL2L11, BCL2L12, BCL2L2, BCL3, BDKRB2, BECN1, BET1L, BHLHE40, BICD2, BIRC2, BIRC3, BIRC5, BIRC6, BIRC7, BIRC8, BIVM-ERCC5, BLK, BLM, BMI1, BMP15, BOD1, BORA, BPTF, BRCA1, BRCA2,
BRD2, BRD3, BRD4, BRDT, BRIP1, BTBD10, BUB1, BUB1B, BUB3, BYSL, CALM1, CAMK1, CAMK1D, CAMK1G, CAMK2D, CAMKMT, CANX, CARM1, CASP2, CASP3, CASP7, CASP8, CASP9, CAV3, CBX1,
CBX2, CBX3, CBX5, CBX7, CBX8, CCDC34, CCDC69, CCM2, CCNA1, CCNA2, CCNB1, CCNB2, CCNB3, CCND1, CCND2, CCND3, CCNE1, CCNE2, CCNF, CCNG1, CCNG2, CCNH, CCNI, CCNI2, CCNJL,
CCNO, CCNP, CCP110, CD180, CD2, CD226, CD34, CD44, CDC14A, CDC14B, CDC16, CDC20, CDC20B, CDC23, CDC25A, CDC25B, CDC25C, CDC26, CDC27, CDC34, CDC37, CDC42, CDC42BPA, CDC42BPB, CDC42BPG,
CDC42SE2, CDC45, CDC5L, CDC6, CDC7, CDC73, CDCA2, CDCA3, CDCA4, CDCA5, CDCA7, CDCA7L, CDCA8, CDH1, CDK1, CDK10, CDK14, CDK15, CDK16, CDK17, CDK18, CDK2, CDK20, CDK3, CDK4,
CDK5, CDK5RAP2, CDK6, CDK7, CDK9, CDKL1, CDKL2, CDKL4, CDKN1A, CDKN1B, CDKN1C, CDKN2A, CDKN2B, CDKN2C, CDKN2D, CDKN3, CDR2L, CDT1, CDYL, CDYL2, CENPA, CENPB, CENPC, CENPE, CENPF,
CENPH, CENPI, CENPK, CENPL, CENPM, CENPN, CENPO, CENPP, CENPQ, CENPS, CENPT, CENPU, CENPW, CEP135, CEP152, CEP192, CEP55, CEP57, CEP97, CETN1, CETN2, CETN3, CFI, CFL1, CFL2,
CGGBP1, CHAF1A, CHAF1B, CHD7, CHEK1, CHEK2, CHFR, CHMP1A, CHMP2A, CHMP4A, CHMP4B, CHMP4C, CHRAC1, CHTF18, CIB1, CIB3, CIP2A, CIT, CKAP2, CKAP2L, CKAP5, CKS1B, CKS2, CLASP1, CLASP2,
CLASRP, CLDN3, CLDN4, CLDN6, CLDN8, CLDN9, CLIP1, CLIP4, CLK1, CLK3, CLK4, CLSPN, CNBD2, CNN1, CNN2, CNTLN, CNTRL, CNTROB, COL12A1, COL14A1, CORO1A, CPAP, CPEB1, CPSF1, CRB1,
CRB2, CREBBP, CRK, CRKL, CROCC, CRYBG1, CRYBG2, CRYBG3, CSE1L, CSK, CSNK1A1L, CSNK1D, CSNK1E, CSNK2A1, CSNK2A2, CSNK2A3, CSNK2B, CSTF1, CTCF, CTH, CTLA4, CTNNB1, CTPS1, CTR9, CTRB1,
CTTN, CUEDC2, CUL1, CUL3, CUL4A, CYCS, CYLD, DAPK2, DAPK3, DAXX, DAZL, DBF4, DCAF10, DCK, DCTD, DCTN1, DCTN2, DCTPP1, DCUN1D1, DDB1, DDIAS, DDIT3, DDX11, DDX20, DDX21,
DDX39A, DDX5, DEPDC1, DEPDC1B, DERA, DERL2, DES, DHFR, DHRS1, DHX16, DIABLO, DIAPH1, DIAPH2, DIAPH3, DICER1, DKC1, DKK1, DLGAP5, DLL3, DMP1, DMPK, DMRTA2, DNA2, DNAAF1, DNAAF11,
DNAJC11, DNAJC6, DNAJC9, DNAL1, DNMT1, DNMT3A, DNMT3B, DNMT3L, DNTT, DONSON, DOT1L, DPPA5, DRC11L, DRC3, DRG2, DSC3, DSCC1, DSN1, DSTN, DTL, DTYMK, DUSP1, DUSP10, DUSP12, DUSP13B,
DUSP15, DUSP16, DUSP19, DUSP2, DUSP22, DUSP23, DUSP26, DUSP29, DUSP3, DUSP4, DUSP5, DUSP6, DUSP8, DUSP9, DUT, DYNC1H1, DYNC1I1, DYNC1I2, DYNC1LI1, DYNC1LI2, DYNC2I2, DYNLL1, DYNLL2, DYRK1A, DYRK2,
DYRK3, DZIP3, E2F1, E2F2, E2F3, E2F4, E2F5, E2F6, E2F7, E2F8, E4F1, EBNA1BP2, ECHDC3, ECT2, ECT2L, EED, EGF, EGFR, EGR1, EHD1, EHD2, EHD3, EHD4, EHMT1, EHMT2,
EIF2S1, EIF3A, EIF3M, EIF4A1, EIF4E, EIF4EBP1, EIF4ENIF1, ELAVL1, EMC10, EME1, EMG1, EML4, EMSY, ENDOG, ENO1, ENSA, EP300, EPCAM, EPHB2, EPHB4, EPM2A, ERBB2, ERBB3, ERCC5, ERCC6L,
ERH, ESCO1, ESCO2, ESPL1, ESR1, ETS2, ETV4, EVI5, EWSR1, EXO1, EXOSC2, EZH1, EZH2, FABP7, FAF1, FAF2, FAM111B, FAM193A, FANCA, FANCB, FANCD2, FANCG, FANCI, FANCM, FAS,
FASLG, FBH1, FBL, FBXL12, FBXL13, FBXL14, FBXL15, FBXL16, FBXL17, FBXL19, FBXL2, FBXL22, FBXL3, FBXL4, FBXL6, FBXL7, FBXL9P, FBXO3, FBXO39, FBXO43, FBXO5, FBXW7, FEN1, FGF13, FGF2,
FGF6, FHOD1, FIGLA, FIGN, FIGNL1, FIRRM, FKBP15, FKBP1A, FKBP2, FKBP4, FKBP5, FLI1, FLOT1, FLT3, FMN1, FMNL1, FN1, FOS, FOSB, FOXA1, FOXF1, FOXM1, FOXO1, FOXO3, FRK,
FTSJ3, FYN, FYRD1, FZR1, G2E3, GADD45A, GAK, GAPDH, GART, GAS2L3, GATA6, GCNA, GCNT2, GCNT7, GEN1, GFAP, GINS1, GINS2, GINS3, GINS4, GJA1, GJA10, GJA3, GJA5, GJA8,
GJA9, GJB1, GJB3, GJB4, GJB5, GJB6, GJC1, GJC2, GJD2, GJD3, GLI3, GMNN, GNMT, GOLGA2, GOLT1A, GPSM1, GPSM2, GSK3B, GTSE1, GZMM, H1-0, H1-4, H1-5, H1-6, H1-8,
H2AB1, H2AB2, H2AB3, H2AC11, H2AC12, H2AC13, H2AC16, H2AC17, H2AC18, H2AC20, H2AX, H2AZ1, H2AZ2, H2BC1, H2BC10, H2BC11, H2BC12, H2BC12L, H2BC13, H2BC14, H2BC15, H2BC17, H2BC18, H2BC21, H2BC26,
H2BC3, H2BC4, H2BC5, H2BC6, H2BC7, H2BC8, H2BC9, H2BW1, H2BW2, H3-3A, H3-3B, H3-4, H3-5, H3-7, H3C1, H3C10, H3C11, H3C12, H3C13, H3C14, H3C15, H3C2, H3C3, H3C4, H3C6,
H3C7, H3C8, H4C1, H4C11, H4C12, H4C13, H4C14, H4C15, H4C16, H4C2, H4C3, H4C4, H4C5, H4C6, H4C7, H4C8, H4C9, HACE1, HASPIN, HAT1, HAUS1, HAUS4, HAUS5, HAUS6, HAUS8,
HCK, HCLS1, HDAC1, HDAC10, HDAC11, HDAC2, HDAC3, HDAC4, HDAC5, HDAC6, HDAC8, HDAC9, HEATR1, HELLS, HERC2, HEY1, HFE, HIPK2, HIRIP3, HJURP, HMG20A, HMG20B, HMGA1, HMGA2, HMGB1,
HMGB2, HMGB3, HMMR, HNRNPA1, HNRNPAB, HNRNPC, HNRNPK, HNRNPU, HORMAD1, HOXC8, HPGDS, HRAS, HROB, HSD11B1, HSD17B1, HSP90AA1, HSP90AB1, HSPA1A, HSPA4, HSPA5, HSPA8, HSPD1, IBSP, IDH1, IFNB1,
IFT25, IGF1, IGF1R, IGF2BP1, IGF2BP3, IL4, IL6, ILF2, ILF3, ILK, IMMT, IMPA2, INCENP, ING1, ING2, ING3, ING4, ING5, INHA, INHBA, INS, INSC, INSR, INVS, IP6K1,
IP6K3, IPMK, IPO4, IPO5, IQGAP3, IRAG2, IRAK4, IST1, ITGAE, ITGB3BP, ITPKB, ITPKC, JAG1, JAG2, JAK2, JUN, KAT2A, KAT2B, KAT5, KAT7, KATNA1, KATNAL1, KATNB1, KCNJ11, KCNJ6,
KDM1A, KDM1B, KDM2A, KDM2B, KDM4A, KDM4C, KDM6A, KDR, KIAA1614, KIF11, KIF12, KIF13A, KIF13B, KIF14, KIF15, KIF16B, KIF17, KIF18A, KIF18B, KIF19, KIF1A, KIF1B, KIF1C, KIF20A, KIF20B,
KIF21A, KIF21B, KIF22, KIF23, KIF24, KIF25, KIF26A, KIF26B, KIF27, KIF2A, KIF2B, KIF2C, KIF3A, KIF3B, KIF3C, KIF4A, KIF4B, KIF5A, KIF5B, KIF5C, KIF6, KIF7, KIF9, KIFC1, KIFC2,
KIFC3, KIT, KITLG, KLF4, KLF6, KLHL12, KLHL13, KLHL18, KLHL2, KLHL21, KLHL22, KLHL42, KLHL9, KMT2A, KMT2B, KMT2C, KMT2D, KMT2E, KMT5A, KNL1, KNSTRN, KNTC1, KPNA1, KPNA2, KPNA3,
KPNA4, KPNA5, KPNA6, KPNA7, KPNB1, KRAS, KRT14, KRT4, KRT8, KY, L3MBTL1, LAMA4, LAMTOR5, LARP1, LATS1, LATS2, LBR, LCK, LDHA, LEO1, LGALS4, LGR5, LHCGR, LIG1, LIMD1,
LIMK2, LIN28A, LIN28B, LIN37, LIN52, LIN54, LIN9, LIPT1, LLGL1, LLGL2, LMNA, LMNB1, LMNB2, LMO2, LNX1, LONRF2, LRGUK, LRIG1, LRP8, LRPPRC, LRR1, LRRC23, LRRC43, LRRC46, LRRC49,
LRRC56, LRRC57, LRRC59, LRRC61, LRRC9, LRRCC1, LRRIQ1, LRRIQ3, LRRK1, LRRK2, LRWD1, LSM4, LSM5, LYAR, LYN, LYPLA1, MACROH2A1, MAD1L1, MAD2L1, MAD2L1BP, MAD2L2, MAGOH, MAGOHB, MAP1S, MAP2K1,
MAP2K2, MAP2K3, MAP2K4, MAP2K5, MAP2K6, MAP2K7, MAP3K1, MAP3K14, MAP3K19, MAP3K2, MAP3K3, MAP3K8, MAP4, MAP9, MAPK1, MAPK10, MAPK11, MAPK12, MAPK13, MAPK14, MAPK15, MAPK3, MAPK6, MAPK8, MAPK9,
MAPKAPK2, MAPKAPK3, MAPRE1, MAPRE2, MAPRE3, MAST1, MASTL, MBP, MCIDAS, MCL1, MCM10, MCM2, MCM3, MCM4, MCM5, MCM6, MCM7, MCM8, MCM9, MCMBP, MCMDC2, MCPH1, MCRS1, MDC1, MDM2,
MDP1, MEIOB, MELK, METTL1, MEX3A, MGME1, MICU1, MIS12, MIS18A, MIS18BP1, MITD1, MKI67, MKNK2, MLH1, MMP14, MMP2, MMP9, MMS22L, MND1, MOB1A, MOB1B, MOK, MORF4L1, MOS, MPHOSPH8,
MRE11, MSH2, MSH5, MSH6, MTFP1, MTFR2, MTHFD1, MTOR, MTUS1, MTUS2, MUCL3, MUS81, MUTYH, MXD3, MYB, MYBBP1A, MYBL2, MYC, MYCL, MYCN, MYG1, MYH1, MYH10, MYH11, MYH14,
MYH3, MYH4, MYH6, MYH7, MYH7B, MYH8, MYH9, MYL12A, MYL12B, MYL2, MYL9, MYLK, MYLK4, MYO19, MYO1A, MYO1B, MYO1C, MYO1D, MYO1G, MYO1H, MYSM1, NAIP, NANOG, NAP1L1, NAP1L4,
NASP, NAXD, NBL1, NCAPD2, NCAPD3, NCAPG, NCAPG2, NCAPH, NCAPH2, NCOA7, NCOR1, NDC1, NDC80, NDE1, NDEL1, NDUFAF6, NEDD1, NEDD8, NEDD8-MDP1, NEDD9, NEIL1, NEIL3, NEK2, NEK3, NEK6,
NEK7, NEK9, NES, NEURL4, NF1, NFKB2, NFYB, NFYC, NGDN, NGFR, NIM1K, NINL, NIPBL, NKAPL, NKX2-1, NKX2-5, NLRP2, NLRP7, NME1, NME2, NOC2L, NONO, NOP10, NOP2, NOP56,
NOTCH1, NOTCH2, NOTCH2NLA, NOTCH3, NPLOC4, NPM1, NPM2, NPM3, NPY1R, NPY4R, NRAS, NRG3, NSD1, NSD2, NSD3, NSFL1C, NSL1, NSMCE2, NSUN2, NT5DC2, NT5M, NUAK1, NUCLEOLIN, NUDC, NUDT1,
NUF2, NUMA1, NUMB, NUMBL, NUP107, NUP133, NUP153, NUP155, NUP160, NUP188, NUP205, NUP210, NUP214, NUP35, NUP37, NUP42, NUP43, NUP50, NUP54, NUP62, NUP85, NUP88, NUP93, NUP98, NUSAP1,
OGA, OGG1, OGT, OIP5, ORC1, ORC3, ORC5, ORC6, OS9, P4HB, PA2G4, PAF1, PAFAH1B1, PAICS, PAK1, PAK2, PAK3, PAK4, PAPOLG, PARD3, PARD3B, PARD6A, PARD6B, PARD6G, PARN,
PARP1, PARP2, PARP3, PARP4, PARPBP, PASK, PATZ1, PAX6, PBK, PCGF2, PCGF3, PCGF6, PCLAF, PCNA, PCNT, PCP2, PDCD4, PDE10A, PDE11A, PDE2A, PDE4A, PDE4B, PDE4C, PDE4D, PDE4DIP,
PDE5A, PDE6A, PDE6B, PDE6C, PDE7A, PDE7B, PDE9A, PDGFRA, PDGFRB, PDIK1L, PDLIM1, PDS5A, PDS5B, PEBP1, PECAM1, PFAS, PFDN4, PFDN6, PGK1, PGK2, PGR, PHC3, PHF11, PHF19, PHF21A,
PHF6, PHF7, PHGDH, PHKA2, PHKG1, PHKG2, PHLDA2, PI3, PIAS3, PIAS4, PIDD1, PIF1, PIGG, PIK3CA, PIK3CB, PIM1, PIM2, PIM3, PIMREG, PKM, PKMYT1, PLEKHA5, PLEKHG6, PLG, PLK1,
PLK2, PLK3, PLK4, PLK5, PMAIP1, PMCH, PNCK, PNP, POC1A, POGZ, POLA1, POLA2, POLD1, POLD2, POLE, POLE2, POLI, POLQ, POLR1C, POLR2A, POLR2G, POM121, POM121C, POSTN, POTEF,
POU5F1, PPA1, PPEF1, PPEF2, PPM1B, PPM1G, PPP1CA, PPP1CB, PPP1CC, PPP1R10, PPP1R11, PPP1R12A, PPP1R14B, PPP1R2, PPP1R7, PPP2CA, PPP2CB, PPP2R1A, PPP2R1B, PPP2R2A, PPP2R3C, PPP2R5A, PPP2R5B, PPP2R5C, PPP2R5D,
PPP2R5E, PPP3CA, PPP3CB, PPP3CC, PPP4C, PPP4R1, PPP5C, PPP5D1P, PPP6C, PPP6R1, PPP6R2, PPP6R3, PRC1, PRDM10, PRIM1, PRIM2, PRKAA1, PRKAA2, PRKACA, PRKACB, PRKACG, PRKAR1A, PRKAR1B, PRKAR2A, PRKAR2B,
PRKCI, PRKCZ, PRKDC, PRKG1, PRKN, PRKX, PRMT1, PRMT5, PRMT6, PRMT8, PROSER1, PRP4K, PRPF4, PRPF40A, PRR11, PRR14, PSAT1, PSKH1, PSKH2, PSMA1, PSMA2, PSMA3, PSMA4, PSMA5, PSMA6,
PSMA7, PSMA8, PSMB1, PSMB10, PSMB11, PSMB2, PSMB3, PSMB4, PSMB5, PSMB6, PSMB7, PSMB8, PSMB9, PSMC1, PSMC2, PSMC3, PSMC3IP, PSMC4, PSMC5, PSMC6, PSMD1, PSMD10, PSMD11, PSMD12, PSMD13,
PSMD14, PSMD2, PSMD3, PSMD4, PSMD5, PSMD6, PSMD7, PSMD8, PSMD9, PSME1, PSME2, PSME3, PSME4, PSMF1, PSRC1, PTBP1, PTEN, PTK6, PTMA, PTPA, PTPDC1, PTPN3, PTPRU, PTTG1, PTTG2,
PTX3, PUM1, PUM2, PYCR1, RAB11A, RAB23, RAB6A, RACGAP1, RACK1, RAD17, RAD18, RAD21, RAD21L1, RAD23A, RAD23B, RAD51, RAD51AP1, RAD51C, RAD52, RAD54B, RAD54L, RAD9A, RAE1, RAF1, RAI1,
RAI14, RALA, RALB, RAN, RANBP1, RANBP2, RANBP6, RANGAP1, RARA, RASA1, RASD1, RASD2, RASSF1, RASSF8, RAVER1, RB1, RBBP4, RBBP7, RBBP8, RBL1, RBM12, RBM12B, RBM25, RBMX, RBX1,
RCC1, RCC1L, RCC2, RCOR1, RDM1, REC8, RECQL4, REEP4, RELA, REM1, RFC1, RFC2, RFC3, RFC4, RFC5, RFWD3, RGCC, RHBDL3, RHNO1, RHOA, RHOB, RING1, RIPK3, RIPK4, RMDN1,
RMDN2, RMDN3, RMI2, RNASE1, RNASEH2A, RNASEL, RNF168, RNF2, RNF20, RNF212, RNF212B, RNF4, RNF5, RNF8, RNMT, RNPS1, ROCK1, ROCK2, RP1, RPA1, RPA2, RPA3, RPGR, RPL38, RPLP0,
RPLP2, RPS25, RPS27, RPS27A, RPS3, RPS3A, RPS6, RPS6KB1, RRM1, RRM2, RRM2B, RSF1, RTF1, RUMY1, RUMY2, RUMY3, RUMY4, RUVBL1, RUVBL2, S100A1, SACK1D, SAE1, SAPCD2, SARNP, SASS6,
SCARB1, SCD, SCRIB, SCRN1, SDC1, SEC13, SEH1L, SEL1L, SEM1, SEMA4F, SENP1, SENP3, SENP6, SEPTIN1, SEPTIN2, SEPTIN6, SEPTIN7, SEPTIN9, SERPINE2, SET, SETBP1, SETD1A, SETD1B, SETD2, SETD6,
SETD7, SETDB1, SETDB2, SETMAR, SGO1, SGO2, SHARPIN, SHCBP1, SHMT1, SHMT2, SIRT1, SIRT2, SIRT3, SIRT4, SIRT5, SIRT6, SIRT7, SKA1, SKA2, SKA3, SKP1, SKP2, SLBP, SLC13A3, SLC1A5,
SLC25A16, SLC39A1, SMARCA1, SMARCA4, SMARCA5, SMARCC1, SMC1A, SMC1B, SMC2, SMC3, SMC4, SMC5, SMC6, SMG1, SMYD1, SMYD2, SMYD3, SMYD4, SMYD5, SNRPA, SNRPA1, SNRPB, SNRPC, SNRPD1, SNRPD2,
SNRPF, SNRPG, SNW1, SOX2, SP1, SP8, SPAG5, SPAG6, SPAST, SPC24, SPC25, SPDL1, SPDYC, SPO11, SPOP, SPOUT1, SPRTN, SRC, SREBF1, SREBF2, SRI, SRL, SRPK1, SRPK2, SRPK3,
SRPRA, SRRM1, SRSF1, SRSF2, SRSF3, SRSF4, SRSF5, SRSF6, SRSF8, SRXN1, SSH1, SSH2, SSH3, SSRP1, SSU72, STAG1, STAG2, STAG3, STAMBP, STAMBPL1, STAR, STARD13, STARD9, STAT3, STAT5A,
STAT5B, STIL, STIP1, STK11, STK16, STK17A, STK17B, STK24, STK25, STK26, STK3, STK32B, STK33, STK38, STK38L, STK39, STK4, STMN1, STMN2, STMN4, STOM, STX11, STX19, STX1A, STX1B,
STX2, STX3, STX4, STYX, STYXL1, STYXL2, SUCLG2, SUGT1, SUMO1, SUMO2, SUMO3, SUMO4, SUPT16H, SUV39H1, SUV39H2, SUZ12, SVIL, SYCE1, SYCP2, SYCP3, SYMPK, SYVN1, TACC1, TACC2, TACC3,
TAF3, TAOK1, TBC1D10B, TBCD, TBL1X, TCF19, TCF20, TCF3, TCP10L2, TCP10L3, TEDC2, TEN1-CDK3, TENT2, TERF1, TERT, TFAM, TFDP1, TFG, TFPI, TICRR, TIMCC, TIMELESS, TIPIN, TK1, TK2,
TLK1, TLK2, TMCC2, TMEM60, TMEM63C, TMPO, TNFRSF10B, TNFRSF1A, TNKS, TNKS2, TNNT1, TNNT2, TNS1, TNS2, TNS3, TOGARAM1, TOGARAM2, TONSL, TOP1, TOP2A, TOP2B, TOP3A, TOP3B, TOPBP1, TP53,
TP53BP1, TP53RK, TP63, TP73, TPM1, TPM2, TPR, TPTE, TPTE2, TPX2, TRAIP, TRAP1, TRIB2, TRIM28, TRIM44, TRIM59, TRIP13, TROAP, TRUB2, TSG101, TSSK1B, TSSK2, TSSK3, TSSK4, TSSK6,
TTC28, TTC31, TTF2, TTK, TUB, TUBA1A, TUBA1B, TUBA1C, TUBB, TUBB4B, TUBD1, TUBG1, TUBG2, TUBGCP2, TUBGCP3, TUBGCP4, TUBGCP6, TYMS, UBA1, UBA2, UBA52, UBASH3B, UBB, UBC, UBD,
UBE2A, UBE2B, UBE2C, UBE2D1, UBE2D2, UBE2E1, UBE2I, UBE2J1, UBE2K, UBE2N, UBE2S, UBE2T, UBE2U, UBR5, UBTF, UBXN11, UBXN2A, UBXN2B, UBXN7, UCK2, UCN, UFD1, UGDH, UHMK1, UHRF1,
UHRF2, UMPS, UNG, USP1, USP10, USP14, USP16, USP21, USP35, USP39, USP44, USP45, USP7, USP9X, UTP15, VAMP8, VCL, VCP, VCPIP1, VEGFA, VIM, VPS72, VRK1, WAPL, WDFY2,
WDHD1, WDR35, WDR46, WDR5, WDR59, WDR62, WDR73, WDR76, WDTC1, WEE1, WEE2, WRN, WT1, WTIP, WWC1, WWC2, WWC3, XIAP, XPO1, XRCC3, XRCC4, XRCC5, XRCC6, YAP1, YARS1,
YBX1, YY1, ZCCHC7, ZFYVE19, ZMAT2, ZMYND15, ZNF143, ZNF354A, ZNF367, ZW10, ZWILCH, ZWINT

Kinase: AURKB (aurora kinase B)
